Organism: Mus musculus
Source: MSigDB 2026.2.Mm, GO cellular component

Members (59):
Adrm1, Adrm1b, Dnajb2, Elp2, Hspb1, Ide, Prickle1, Psma1, Psma2, Psma3, Psma4, Psma5, Psma6, Psma7, Psma8, Psmb1, Psmb10, Psmb11, Psmb2, Psmb3, Psmb4, Psmb5, Psmb6, Psmb7, Psmb8,
Psmb9, Psmc1, Psmc2, Psmc3, Psmc4, Psmc5, Psmc6, Psmd1, Psmd10, Psmd11, Psmd12, Psmd13, Psmd14, Psmd2, Psmd3, Psmd4, Psmd5, Psmd6, Psmd7, Psmd8, Psmd9, Psme1, Psme2, Psme3, Psme4,
Sem1, Slc10a2, Ubqln4, Ubr1, Uchl5, Usp25, Vcp, Zfand2a, Zfand2b

Gene set: GOCC_PROTEASOME_COMPLEX
proteasome complex
Exact source: GO:0000502
